Organism: Mus musculus
Source: miEAA, GO Annotations indirect mature

microRNAs (13):
mmu-miR-124-3p, mmu-miR-362-3p, mmu-miR-3089-5p, mmu-miR-669c-3p, mmu-miR-466f-3p, mmu-miR-466q, mmu-miR-375-3p, mmu-miR-467f, mmu-miR-362-5p, mmu-miR-1941-5p, mmu-miR-329-3p, mmu-miR-693-5p, mmu-let-7b-5p

microRNA set: regulation of barbed-end actin filament capping (GO:2000812)
